Disease: 46,XY sex reversal 11
Species: Homo sapiens
Database: Rat Genome Database disease ontology annotations
Description: A 46 XY sex reversal characterized by a genital phenotype that may range from predominantly female to predominantly male, including marked sex ambiguity depending on the duration of normal testicular function prior to the loss of testicular tissue and that has material basis in heterozygous mutation in the DHX37 gene on chromosome 12q24.31.
Identifier: DOID:0061369
Synonyms: embryonic testicular regression; familial anorchia; SRXY11; TRS; xy gonadal agenesis/dysgenesis syndrome
Parent terms: is a autosomal dominant disease; is a 46,XY complete gonadal dysgenesis
Evidence codes: IAGP association of genotype and phenotype

Genes annotated directly (1):
- DHX37 (DEAH-box helicase 37): IAGP from ClinVar; IAGP from OMIM; IAGP from ClinVar PMID:25741868
